Brugada syndrome 7
Xenopus laevis, Alliance of Genome Resources disease annotations

A Brugada syndrome that has material basis in heterozygous mutation in the SCN3B gene on chromosome 11q24.

Identifier: DOID:0110224
Synonyms: BRGDA7; SCN3B-RELATED CONDITION
Parent terms: is a Brugada syndrome; is a familial atrial fibrillation; is a autosomal dominant disease
Evidence codes: IEA electronic annotation

Associated genes (2):
- scn3b.L (sodium channel, voltage gated, type III beta subunit L homeolog): implicated via orthology, IEA based on SCN3B (Hsa)
- scn3b.S (sodium channel, voltage gated, type III beta subunit S homeolog): implicated via orthology, IEA based on SCN3B (Hsa)
